Organism: Homo sapiens
Source: PTMsigDB
Category: kinase substrate sites from in vitro kinase-to-phosphosite screens

Substrates and sites (76):
- APC (APC regulator of Wnt signaling pathway): S999
- SUGT1 (SGT1 assembly cochaperone of MIS12 kinetochore complex): S247
- PDZD8 (PDZ domain containing 8): S989
- CAMSAP2 (calmodulin regulated spectrin associated protein family member 2): S1292
- CCDC86 (coiled-coil domain containing 86): S91; S102
- SF3B1 (splicing factor 3b subunit 1): T328
- TRAFD1 (TRAF-type zinc finger domain containing 1): S327
- MAP7 (microtubule associated protein 7): S63
- SCFD1 (sec1 family domain containing 1): S211
- GIGYF2 (GRB10 interacting GYF protein 2): S189
- CENPF (centromere protein F): T144
- CDK1 (cyclin dependent kinase 1): S39; T161
- LMNB1 (lamin B1): S23
- HSP90B1 (heat shock protein 90 beta family member 1): S552
- SRRM2 (serine/arginine repetitive matrix 2): S2694; S1658; S2044; S2398
- ARHGEF18 (Rho/Rac guanine nucleotide exchange factor 18): S575
- ADD1 (adducin 1): S465
- ZRANB2 (zinc finger RANBP2-type containing 2): S305
- CBR1 (carbonyl reductase 1): S56
- JPT2 (Jupiter microtubule associated homolog 2): S97
- NUMA1 (nuclear mitotic apparatus protein 1): T2000
- PPP1R35 (protein phosphatase 1 regulatory subunit 35): S47; S52
- KPNA2 (karyopherin subunit alpha 2): S62
- LASP1 (LIM and SH3 protein 1): T104
- PARD3 (par-3 family cell polarity regulator): S728
- GANAB (glucosidase II alpha subunit): S58
- TRIM28 (tripartite motif containing 28): S757
- PPP6R3 (protein phosphatase 6 regulatory subunit 3): S772
- MAPK1IP1L (mitogen-activated protein kinase 1 interacting protein 1 like): S15
- PABIR1 (PP2A Aalpha (PPP2R1A) and B55A (PPP2R2A) interacting phosphatase regulator 1): S143; S147
- SMARCC1 (SWI/SNF related BAF chromatin remodeling complex subunit C1): T335
- EIF2B4 (eukaryotic translation initiation factor 2B subunit delta): T85
- NOP58 (NOP58 ribonucleoprotein): S514
- PABIR2 (PABIR family member 2): S115; S119
- MSH6 (mutS homolog 6): S292
- CLASP1 (cytoplasmic linker associated protein 1): T1071
- WNK1 (WNK lysine deficient protein kinase 1): S1785
- RTN4 (reticulon 4): S7
- TACC2 (transforming acidic coiled-coil containing protein 2): S395; S399
- PFKM (phosphofructokinase, muscle): S636
- RAMAC (RNA guanine-7 methyltransferase activating subunit): S36
- VIRMA (vir like m6A methyltransferase associated): S1579
- LIG1 (DNA ligase 1): S46
- AEBP2 (AE binding protein 2): S24
- HNRNPK (heterogeneous nuclear ribonucleoprotein K): S260
- DGCR8 (DGCR8 microprocessor complex subunit): S377
- UBAP2L (ubiquitin associated protein 2 like): S409; S470
- BAG6 (BAG cochaperone 6): S1147
- GIGYF1 (GRB10 interacting GYF protein 1): S148
- PSMC5 (proteasome 26S subunit, ATPase 5): T101
- PPP4R2 (protein phosphatase 4 regulatory subunit 2): S169
- THRAP3 (thyroid hormone receptor associated protein 3): S243
- TRIOBP (TRIO and F-actin binding protein): S183
- SIPA1L3 (signal induced proliferation associated 1 like 3): S158
- DYNC1LI2 (dynein cytoplasmic 1 light intermediate chain 2): S117
- DCTPP1 (dCTP pyrophosphatase 1): S85
- CDC42BPB (CDC42 binding protein kinase beta): S1693
- NOP14 (NOP14 nucleolar protein): S96
- TTC38 (tetratricopeptide repeat domain 38): S5
- G3BP1 (G3BP stress granule assembly factor 1): S231
- STMN1 (stathmin 1): S38
- ENO1 (enolase 1): S263
- KHDRBS1 (KH RNA binding domain containing, signal transduction associated 1): S35
- UBR4 (ubiquitin protein ligase E3 component n-recognin 4): S619
- DYNC1LI1 (dynein cytoplasmic 1 light intermediate chain 1): S207
- NFIC (nuclear factor I C): S290
- SVIL (supervillin): S494
- MLF2 (myeloid leukemia factor 2): S238
- NHERF1 (NHERF family PDZ scaffold protein 1): S280
- NOP2 (NOP2 nucleolar protein): S782
- TSC1 (TSC complex subunit 1): T996
- MCM2 (minichromosome maintenance complex component 2): S27
- MPZL1 (myelin protein zero like 1): S86
- GYS1 (glycogen synthase 1): S581
- MARCKSL1 (MARCKS like 1): S22
- EPRS1 (glutamyl-prolyl-tRNA synthetase 1): S886

Kinase: CDC2-CCNB1
